Cell type: Epithelial cells, Colon
Species: Homo sapiens
Database: singleCellBase
Subtypes: Stem-like/transit amplifying cells; Goblet cells; Mature colonocytes type 1; Mature colonocytes type 2; Tuft cells
Papers: Mucosal Profiling of Pediatric-Onset Colitis and IBD Reveals Common Pathogenics and Therapeutic Pathways | Systematic comparative analysis of single-nucleotide variant detection methods from single-cell RNA sequencing data | Distinct microbial and immune niches of the Human colon | Lineage-dependent gene expression programs influence the immune landscape of colorectal cancer | L1CAM defines the regenerative origin of metastasis-initiating cells in colorectal cancer
Tissue: Colon

Markers, PMID 31730855 (34):
ANKRD13A, AP1B1, BANK1, ARHGAP24, ARHGAP25, BCL2A1, BLNK, ATP6V1G1, BACH2, ARRDC2, AFF3, ACP5, BIRC3, APPL1, BACH1, ADAM28, ALG13, SELENOH, BCAS4, ARHGAP17, BLOC1S2, SAILR, ANXA6, BLK, BTG1,
BTK, BCL11A, ARPC3, C1, ARL4A, ALOX5, BTN2A2, BASP1, BCL7A

Markers, PMID 31730855 (34):
- ACP5 (acid phosphatase 5, tartrate resistant)
- ADAM28 (ADAM metallopeptidase domain 28)
- AFF3 (ALF transcription elongation factor 3)
- ALG13 (ALG13 UDP-N-acetylglucosaminyltransferase subunit)
- ALOX5 (arachidonate 5-lipoxygenase)
- ANKRD13A (ankyrin repeat domain 13A)
- ANXA6 (annexin A6)
- AP1B1 (adaptor related protein complex 1 subunit beta 1)
- APPL1 (adaptor protein, phosphotyrosine interacting with PH domain and leucine zipper 1)
- ARHGAP17 (Rho GTPase activating protein 17)
- ARHGAP24 (Rho GTPase activating protein 24)
- ARHGAP25 (Rho GTPase activating protein 25)
- ARL4A (ARF like GTPase 4A)
- ARPC3 (actin related protein 2/3 complex subunit 3)
- ARRDC2 (arrestin domain containing 2)
- ATP6V1G1 (ATPase H+ transporting V1 subunit G1)
- BACH1 (BTB domain and CNC homolog 1)
- BACH2 (BACH transcriptional regulator 2)
- BANK1 (B cell scaffold protein with ankyrin repeats 1)
- BASP1 (brain abundant membrane attached signal protein 1)
- BCAS4 (breast carcinoma amplified sequence 4)
- BCL11A (BCL11 transcription factor A)
- BCL2A1 (BCL2 related protein A1)
- BCL7A (BAF chromatin remodeling complex subunit BCL7A)
- BIRC3 (baculoviral IAP repeat containing 3)
- BLK (BLK proto-oncogene, Src family tyrosine kinase)
- BLNK (B cell linker)
- BLOC1S2 (biogenesis of lysosomal organelles complex 1 subunit 2)
- BTG1 (BTG anti-proliferation factor 1)
- BTK (Bruton tyrosine kinase)
- BTN2A2 (butyrophilin subfamily 2 member A2)
- C1
- SAILR (survival associated immune regulatory RNA)
- SELENOH (selenoprotein H)

Markers, PMID 31744515 (1):
EPCAM

Markers, PMID 32066951 (1):
EPCAM

Markers, PMID 32451460 (1):
EPCAM

Markers, PMID 32451460 (5):
- SOX9 (SRY-box transcription factor 9)
- AGR2 (anterior gradient 2, protein disulphide isomerase family member)
- OLFM4 (olfactomedin 4)
- PC (pyruvate carboxylase)
- MKI67 (marker of proliferation Ki-67)

Markers, PMID 32451460 (3):
- AGR2 (anterior gradient 2, protein disulphide isomerase family member)
- SPINK1 (serine peptidase inhibitor Kazal type 1)
- TFF3 (trefoil factor 3)

Markers, PMID 32451460 (1):
- GUCA2B (guanylate cyclase activator 2B)

Markers, PMID 32451460 (2):
- GUCA2B (guanylate cyclase activator 2B)
- SLC26A3 (solute carrier family 26 member 3)

Markers, PMID 32451460 (2):
HPGDS, PTGS1

Markers, PMID 32656539 (1):
L1CAM

Markers, PMID 32788668 (1):
- EPCAM (epithelial cell adhesion molecule)

Markers, PMID 32908310 (3):
CDH1, KRT19, EPCAM
